cerebral cortex intermediate zone (part 1 of 3)
Mus musculus, Alliance of Genome Resources curated wild-type expression

Identifier: EMAPA:32712
Parent terms: part of cerebral cortex
Aspect: anatomical structure

Genes expressed here (978):
- Elp1: (TS22, immunohistochemistry) PMID:19185337
- Nkx2-2 (NK2 homeobox 2): (TS22, RNA in situ) PMID:20436479; (TS20, RNA in situ) PMID:20436479; 1 more
- Cyp17a1: (TS26, immunohistochemistry) PMID:7588260
- Rorb: (TS20, RNA in situ) PMID:20436479; (TS22, RNA in situ) PMID:20436479; 1 more
- Gipc1: (TS22, immunohistochemistry) PMID:10414980
- Stmn2: (TS26, immunohistochemistry) PMID:24469251; (TS22, RNA in situ) PMID:34321999
- Gpc6: (TS22, RNA in situ) PMID:34321999
- Bcl11a: (TS22, RNA in situ) PMID:34321999; (TS23, immunohistochemistry) PMID:25972180
- Npy: (TS26, immunohistochemistry) PMID:10920050
- Snapc3: (TS22, RNA in situ) PMID:34321999
- Ccnd2: (TS20, RNA in situ) PMID:20436479; (TS24, RNA in situ) PMID:20436479; 1 more
- Gsx2: (TS22, RNA in situ) PMID:20436479; (TS24, RNA in situ) PMID:20436479; 1 more
- Ap2b1: (TS23, immunohistochemistry) PMID:11591131
- Nos1 (nitric oxide synthase 1, neuronal): (TS22, RNA in situ) PMID:34321999; (TS22, RNA in situ) PMID:20436479; 4 more
- Rlbp1: (TS22, RNA in situ) PMID:34321999
- Nefl: (TS24, RNA in situ) PMID:20436479; (TS20, RNA in situ) PMID:20436479; 1 more
- Lhx2: (TS22, RNA in situ) PMID:21862448; (TS22, RNA in situ) PMID:20436479; 5 more
- Slc1a4: (TS22, RNA in situ) PMID:34321999
- Septin3 (septin 3): (TS22, RNA in situ) PMID:34321999
- Ptpru: (TS20, RNA in situ) PMID:20436479; (TS24, RNA in situ) PMID:20436479; 1 more
- Pcdh20: (TS22, RNA in situ) PMID:34321999
- Mir15b: (TS22, RNA in situ) PMID:25344561
- Lifr: (TS22, immunohistochemistry) PMID:17179859
- Mdk: (TS21, RNA in situ) PMID:9572580
- Scrib: (TS22, RNA in situ) PMID:34321999
- Wsb2: (TS22, RNA in situ) PMID:34321999
- Sh3kbp1: (TS22, RNA in situ) PMID:34321999
- Fn1: (TS22, RNA in situ) PMID:34321999
- Stip1: (TS24, immunohistochemistry) PMID:19760599
- Krit1: (TS22, RNA in situ) PMID:16455310
- Snca: (TS24, immunohistochemistry) PMID:19885730; (TS27, immunohistochemistry) PMID:19885730; 2 more
- Kdm3a: (TS22, RNA in situ) PMID:30186101; (TS22, RNA in situ) PMID:34321999
- Zc2hc1a (zinc finger, C2HC-type containing 1A): (TS22, RNA in situ) PMID:34321999
- Anks1 (ankyrin repeat and SAM domain containing 1): (TS22, RNA in situ) PMID:34321999
- Ube2g2: (TS22, RNA in situ) PMID:34321999
- Scrn1 (secernin 1): (TS22, RNA in situ) PMID:21862448
- Mfng: (TS24, RNA in situ) PMID:20436479; (TS20, RNA in situ) PMID:20436479; 1 more
- Wdr47: (TS22, RNA in situ) PMID:34321999
- Nyap1: (TS22, RNA in situ) PMID:34321999
- Rgma: (TS24, immunohistochemistry) PMID:23457482
- Hivep2: (TS25, RNA in situ) PMID:14624490; (TS22, RNA in situ) PMID:14624490; 1 more
- Zfp57 (zinc finger protein 57): (TS22, RNA in situ) PMID:34321999
- Mir124a-1hg: (TS22, RNA in situ) PMID:30186101; (TS22, RNA in situ) PMID:34321999
- Esrra: (TS21, RNA in situ) PMID:9256346
- Map3k12 (mitogen-activated protein kinase kinase kinase 12): (TS22, immunohistochemistry) PMID:12223406; (TS24, immunohistochemistry) PMID:12223406; 3 more
- Robo1: (TS20, RNA in situ) PMID:20436479; (TS22, RNA in situ) PMID:20436479; 4 more
- Agrn: (TS22, knock-in reporter) PMID:11018052; (TS22, RNA in situ) PMID:11018052
- Dab2ip: (TS22, immunohistochemistry) PMID:25721469; (TS24, knock-in reporter) PMID:25721469; 1 more
- Uba1y: (TS22, RNA in situ) PMID:34321999
- Elavl4: (TS23, immunohistochemistry) PMID:8660864
- Olfm1: (TS22, RNA in situ) PMID:34321999
- Qtman (queuosine-tRNA mannosyltransferase): (TS22, RNA in situ) PMID:34321999
- Gpc1: (TS21, immunohistochemistry) PMID:9438425
- Rab18: (TS27, immunohistochemistry) PMID:26879639; (TS25, immunohistochemistry) PMID:26879639
- 8430408J09Rik: (TS22, RNA in situ) PMID:34321999
- Usp25: (TS21, RNA in situ) PMID:10644437; (TS24, RNA in situ) PMID:10644437
- Thra: (TS22, RNA in situ) PMID:34321999
- Stau1: (TS26, immunohistochemistry) PMID:34678304; (TS20, immunohistochemistry) PMID:34678304
- Pcdhb3: (TS22, RNA in situ) PMID:34321999
- Ephb2: (TS24, RNA in situ) PMID:20436479; (TS20, RNA in situ) PMID:20436479; 1 more
- Sema3c: (TS22, RNA in situ) PMID:34321999; (TS22, RNA in situ) PMID:12397112
- Tcf12: (TS24, RNA in situ) PMID:21862448; (TS22, RNA in situ) PMID:21862448
- Eif3m: (TS22, RNA in situ) PMID:34321999
- Tsc22d1: (TS24, RNA in situ) PMID:20436479; (TS20, RNA in situ) PMID:20436479; 2 more
- Nav2: (TS22, RNA in situ) PMID:34321999
- Ppp2r1b: (TS22, RNA in situ) PMID:34321999
- Casp3 (caspase 3): (TS22, immunohistochemistry) PMID:11040211; (TS26, RNA in situ) PMID:9804900
- Ttc28: (TS22, RNA in situ) PMID:34321999
- Actr3 (ARP3 actin-related protein 3): (TS22, RNA in situ) PMID:34321999
- Stmn4: (TS22, RNA in situ) PMID:34321999
- Fabp5: (TS22, RNA in situ) PMID:34321999
- Btg2: (TS22, knock-in reporter) PMID:19168665
- Septin4: (TS23, immunohistochemistry) PMID:20181826
- Ints8: (TS22, RNA in situ) PMID:34321999
- Msx2 (msh homeobox 2): (TS20, RNA in situ) PMID:20436479; (TS22, RNA in situ) PMID:20436479; 1 more
- Nap1l5: (TS20, RNA in situ) PMID:20436479; (TS22, RNA in situ) PMID:20436479; 1 more
- Plk3: (TS22, RNA in situ) PMID:34321999
- Parp6: (TS22, RNA in situ) PMID:34321999
- Spc25: (TS24, RNA in situ) PMID:20436479; (TS22, RNA in situ) PMID:20436479; 1 more
- Scrt2: (TS22, RNA in situ) PMID:34321999
- Rusc1: (TS22, RNA in situ) PMID:34321999
- Carmil3: (TS22, RNA in situ) PMID:34321999
- Trip6: (TS22, RNA in situ) PMID:20436479; (TS24, RNA in situ) PMID:20436479; 1 more
- Gpc2: (TS22, RNA in situ) PMID:34321999
- Dlk2: (TS24, immunohistochemistry) PMID:30888503; (TS24, RNA in situ) PMID:30888503
- Tubb3: (TS24, immunohistochemistry) PMID:34226540; (TS24, immunohistochemistry) PMID:12223406; 36 more
- Stmn3: (TS22, RNA in situ) PMID:34321999
- Zfp7: (TS22, RNA in situ) PMID:34321999
- Rybp: (TS22, RNA in situ) PMID:30186101; (TS22, RNA in situ) PMID:34321999
- Pmm2: (TS23, immunohistochemistry) PMID:16115222; (TS25, immunohistochemistry) PMID:16115222
- Dtx3: (TS22, RNA in situ) PMID:34321999
- Gli3: (TS24, RNA in situ) PMID:20436479; (TS22, RNA in situ) PMID:20436479; 1 more
- Mmp16: (TS22, RNA in situ) PMID:34321999
- Tbr1: (TS20, RNA in situ) PMID:7619531; (TS25, immunohistochemistry) PMID:18562329; 10 more
- Robo2: (TS23, immunohistochemistry) PMID:18054781; (TS22, RNA in situ) PMID:34321999; 1 more
- Calb2: (TS23, immunohistochemistry) PMID:29659809; (TS23, immunohistochemistry) PMID:10920050; 1 more
- Setd6: (TS22, RNA in situ) PMID:30186101
- Gng3: (TS22, RNA in situ) PMID:34321999
- Traf4: (TS22, RNA in situ) PMID:34321999
- Erbb2: (TS22, RNA in situ) PMID:20436479; (TS20, RNA in situ) PMID:20436479; 1 more
- Snx12: (TS24, immunohistochemistry) PMID:22109349
- Ifi205: (TS22, RNA in situ) PMID:34321999
- Psen1: (TS25, RNA in situ) PMID:15163631
- Pcdh7: (TS22, RNA in situ) PMID:34321999
- Tcf4: (TS22, RNA in situ) PMID:34321999
- Paqr3 (progestin and adipoQ receptor family member III): (TS22, RNA in situ) PMID:34321999
- Nudt11: (TS22, RNA in situ) PMID:34321999
- Stxbp2: (TS22, RNA in situ) PMID:34321999
- Flrt3: (TS23, RNA in situ) PMID:21673655; (TS22, RNA in situ) PMID:21862448; 1 more
- Slc1a3: (TS25, RNA in situ) PMID:8601800; (TS23, RNA in situ) PMID:8601800; 1 more
- Gad2: (TS20, RNA in situ) PMID:20436479; (TS22, RNA in situ) PMID:20436479; 1 more
- Calcoco1: (TS22, RNA in situ) PMID:34321999
- Aplp1: (TS23, RNA in situ) PMID:10460257; (TS22, RNA in situ) PMID:34321999
- Tmem50b: (TS22, RNA in situ) PMID:34321999
- Cux2: (TS23, RNA in situ) PMID:15238450; (TS22, RNA in situ) PMID:21862448; 6 more
- Otx2: (TS22, RNA in situ) PMID:20436479; (TS20, RNA in situ) PMID:20436479; 1 more
- Miat: (TS22, RNA in situ) PMID:34321999; (TS22, RNA in situ) PMID:30186101
- Top2b: (TS22, RNA in situ) PMID:34321999; (TS26, immunohistochemistry) PMID:16923961
- Pax6: (TS21, immunohistochemistry) PMID:19168665; (TS23, immunohistochemistry) PMID:19168665; 9 more
- Gpr85: (TS26, RNA in situ) PMID:15018813; (TS22, RNA in situ) PMID:34321999; 1 more
- Spry2: (TS24, RNA in situ) PMID:20436479; (TS22, RNA in situ) PMID:20436479; 1 more
- Bcl6: (TS22, immunohistochemistry) PMID:23160044; (TS20, immunohistochemistry) PMID:23160044; 1 more
- Cbfa2t2: (TS22, RNA in situ) PMID:34321999
- Bcl11b: (TS22, RNA in situ) PMID:30186101; (TS22, RNA in situ) PMID:34321999; 4 more
- Whrn: (TS24, RNA in situ) PMID:16434480
- Zfp365: (TS22, RNA in situ) PMID:25698733
- Taok2: (TS26, immunohistochemistry) PMID:22683681
- Sinhcaf: (TS22, RNA in situ) PMID:34321999
- Epha7: (TS22, RNA in situ) PMID:34321999; (TS25, RNA in situ) PMID:24707048
- Dusp14: (TS22, RNA in situ) PMID:34321999
- Adamts1: (TS22, RNA in situ) PMID:21862448
- Rundc3a (RUN domain containing 3A): (TS22, RNA in situ) PMID:34321999
- Supt16 (SPT16, facilitates chromatin remodeling subunit): (TS22, RNA in situ) PMID:34321999
- Ebf3: (TS20, RNA in situ) PMID:20436479; (TS23, immunohistochemistry) PMID:29113800; 3 more
- Dpysl5: (TS22, RNA in situ) PMID:34321999
- Narf: (TS22, RNA in situ) PMID:34321999
- Nf1: (TS23, immunohistochemistry) PMID:8314000
- Mapt: (TS24, immunohistochemistry) PMID:17988629
- Plxna3: (TS21, RNA in situ) PMID:11241833; (TS24, RNA in situ) PMID:20436479; 3 more
- Wwc1: (TS22, RNA in situ) PMID:34321999
- Fgfr1: (TS24, RNA in situ) PMID:20436479; (TS20, RNA in situ) PMID:20436479; 2 more
- B3gat2: (TS22, RNA in situ) PMID:34321999
- Htr6: (TS23, RNA in situ) PMID:25078650; (TS25, immunohistochemistry) PMID:25078650; 3 more
- Svop: (TS22, RNA in situ) PMID:34321999
- Pcdh9: (TS22, RNA in situ) PMID:34321999
- Boc: (TS22, RNA in situ) PMID:34321999
- Notch1: (TS22, RNA in situ) PMID:19383720; (TS23, RNA in situ) PMID:25191221
- Ncoa2: (TS21, immunohistochemistry) PMID:11675124
- Nkd1: (TS22, RNA in situ) PMID:34321999
- Cdh22: (TS24, RNA in situ) PMID:22102170
- Flrt1: (TS22, RNA in situ) PMID:34321999
- Gdi1: (TS20, RNA in situ) PMID:7543319; (TS22, RNA in situ) PMID:34321999
- Tnk2: (TS22, RNA in situ) PMID:16750431; (TS26, RNA in situ) PMID:16750431; 1 more
- Wnt7b: (TS20, RNA in situ) PMID:20436479; (TS22, RNA in situ) PMID:34321999; 2 more
- Hip1r: (TS22, RNA in situ) PMID:34321999; (TS23, RNA in situ) PMID:24712472; 1 more
- Adgrv1 (adhesion G protein-coupled receptor V1): (TS20, RNA in situ) PMID:20436479; (TS24, RNA in situ) PMID:20436479; 1 more
- Kidins220: (TS22, RNA in situ) PMID:34321999
- Bcor: (TS22, RNA in situ) PMID:20436479; (TS24, RNA in situ) PMID:20436479; 1 more
- Rps6ka2: (TS22, RNA in situ) PMID:34321999
- Vash2: (TS22, RNA in situ) PMID:34321999
- Mir344c: (TS23, RNA in situ) PMID:27034842; (TS21, RNA in situ) PMID:27034842; 1 more
- Zeb2: (TS22, RNA in situ) PMID:34321999
- Cyth1: (TS22, RNA in situ) PMID:34321999
- Dnajc6: (TS22, RNA in situ) PMID:34321999
- Lsamp: (TS24, RNA in situ) PMID:20436479; (TS22, RNA in situ) PMID:20436479; 1 more
- Wif1: (TS22, RNA in situ) PMID:20436479; (TS20, RNA in situ) PMID:20436479; 1 more
- Thsd7a: (TS22, RNA in situ) PMID:34321999
- Med13: (TS22, RNA in situ) PMID:41663567; (TS24, RNA in situ) PMID:41663567
- Nudc (nudC nuclear distribution protein): (TS23, immunohistochemistry) PMID:11734602
- Kdm2b: (TS22, RNA in situ) PMID:30186101; (TS22, RNA in situ) PMID:34321999; 2 more
- Gdpd1: (TS22, RNA in situ) PMID:34321999
- Dtx1: (TS22, RNA in situ) PMID:34321999
- Gmcl1: (TS22, RNA in situ) PMID:34321999
- Unc5b: (TS22, RNA in situ) PMID:34321999
- Ddhd1: (TS22, RNA in situ) PMID:34321999
- Sesn1: (TS22, RNA in situ) PMID:34321999
- Tuba1a: (TS24, RNA in situ) PMID:17584854; (TS22, RNA in situ) PMID:34321999
- Rasgrf1: (TS22, RNA in situ) PMID:20436479; (TS20, RNA in situ) PMID:20436479; 1 more
- Wnk2: (TS22, RNA in situ) PMID:21733846; (TS22, RNA in situ) PMID:34321999
- Lmbr1l (limb region 1 like): (TS22, RNA in situ) PMID:34321999
- Reep1: (TS22, RNA in situ) PMID:34321999
- Arhgef7: (TS24, RNA in situ) PMID:12799088
- Ncoa1 (nuclear receptor coactivator 1): (TS24, RNA in situ) PMID:20436479; (TS22, RNA in situ) PMID:20436479; 1 more
- Dbn1: (TS22, RNA in situ) PMID:34321999
- Hk1 (hexokinase 1): (TS22, RNA in situ) PMID:34321999
- Sema3a: (TS22, RNA in situ) PMID:21862448
- Plxna2: (TS21, RNA in situ) PMID:11241833; (TS22, RNA in situ) PMID:34321999; 1 more
- Camsap3: (TS22, RNA in situ) PMID:34321999; (TS27, immunohistochemistry) PMID:32839317
- Cyria: (TS22, RNA in situ) PMID:34321999
- Zic3: (TS20, RNA in situ) PMID:20436479; (TS24, RNA in situ) PMID:20436479; 1 more
- Kif7: (TS22, RNA in situ) PMID:34321999
- Vldlr: (TS24, immunohistochemistry) PMID:12586425; (TS21, RNA in situ) PMID:10380922
- Il6st: (TS22, immunohistochemistry) PMID:17179859; (TS21, immunohistochemistry) PMID:12097503; 1 more
- Syne2: (TS22, RNA in situ) PMID:34321999
- Rbm8a: (TS24, immunohistochemistry) PMID:26094033
- Fezf2: (TS22, RNA in situ) PMID:20436479; (TS22, RNA in situ) PMID:34321999; 2 more
- Akr1b1: (TS22, RNA in situ) PMID:21862448; (TS22, RNA in situ) PMID:34321999
- Mex3d: (TS22, RNA in situ) PMID:34321999
- Per1: (TS20, RNA in situ) PMID:20436479; (TS24, RNA in situ) PMID:20436479; 1 more
- Cdh20: (TS24, RNA in situ) PMID:22102170
- Pitx2: (TS20, RNA in situ) PMID:20436479; (TS24, RNA in situ) PMID:20436479; 1 more
- Dlx6os1: (TS20, RNA in situ) PMID:20436479; (TS22, RNA in situ) PMID:20436479; 1 more
- Robo3: (TS24, RNA in situ) PMID:20436479; (TS22, RNA in situ) PMID:20436479; 1 more
- Creb1: (TS25, immunohistochemistry) PMID:27999124; (TS22, immunohistochemistry) PMID:27999124
- Rnu6: (TS22, RNA in situ) PMID:30578296
- Pik3ca: (TS22, RNA in situ) PMID:34321999
- Ltk: (TS23, RNA in situ) PMID:37291945
- Dip2b: (TS22, RNA in situ) PMID:34321999
- Donson: (TS23, RNA in situ) PMID:28630177
- Ptpn4: (TS22, RNA in situ) PMID:34321999
- Maco1: (TS22, RNA in situ) PMID:34321999
- Mpped1: (TS22, RNA in situ) PMID:34321999
- Prune1: (TS22, RNA in situ) PMID:17033939
- Lhx1: (TS20, RNA in situ) PMID:20436479; (TS24, RNA in situ) PMID:20436479; 1 more
- Abi2: (TS24, RNA in situ) PMID:10995551
- Pdcd10 (programmed cell death 10): (TS22, RNA in situ) PMID:16455310
- Dpp10: (TS22, RNA in situ) PMID:21862448
- Chl1: (TS23, immunohistochemistry) PMID:19819308
- Ctif: (TS22, RNA in situ) PMID:34321999
- Abcc8: (TS22, RNA in situ) PMID:34321999
- Bbx: (TS22, RNA in situ) PMID:34321999
- Dbndd1 (dysbindin domain containing 1): (TS22, RNA in situ) PMID:34321999
- Cdh2: (TS25, immunohistochemistry) PMID:31076103; (TS22, RNA in situ) PMID:34321999
- Fabp7: (TS25, immunohistochemistry) PMID:37848288
- Epha8: (TS24, RNA in situ) PMID:20436479; (TS20, RNA in situ) PMID:20436479; 1 more
- Cdh9: (TS24, RNA in situ) PMID:22102170; (TS22, RNA in situ) PMID:22102170
- Ccng2: (TS22, RNA in situ) PMID:34321999
- Hdac2: (TS23, immunohistochemistry) PMID:23359715; (TS21, RNA in situ) PMID:30186101; 2 more
- Prox1: (TS22, RNA in situ) PMID:20436479; (TS24, RNA in situ) PMID:20436479; 1 more
- Pxylp1: (TS22, RNA in situ) PMID:34321999
- Metap1d: (TS22, RNA in situ) PMID:34321999
- Lrp6: (TS22, RNA in situ) PMID:34321999
- Tle1 (transducin-like enhancer of split 1): (TS22, immunohistochemistry) PMID:9572356; (TS24, immunohistochemistry) PMID:9572356; 1 more
- Atp2b2: (TS22, RNA in situ) PMID:34321999
- Prokr2: (TS22, RNA in situ) PMID:34321999
- Lpar4: (TS23, immunohistochemistry) PMID:41411209
- Tuba8: (TS23, RNA in situ) PMID:19896110; (TS24, RNA in situ) PMID:20466094; 1 more
- Csk: (TS25, immunohistochemistry) PMID:41173393; (TS27, immunohistochemistry) PMID:41173393
- Sema4f: (TS22, RNA in situ) PMID:20436479; (TS24, RNA in situ) PMID:20436479; 1 more
- Dusp4: (TS24, RNA in situ) PMID:20436479; (TS20, RNA in situ) PMID:20436479; 2 more
- Irs4: (TS20, RNA in situ) PMID:20436479
- Nova2: (TS22, RNA in situ) PMID:34321999
- Cdh24: (TS22, RNA in situ) PMID:22102170; (TS24, RNA in situ) PMID:22102170
- Nexmif: (TS25, RNA in situ) PMID:22531377; (TS20, RNA in situ) PMID:20436479; 2 more
- Zmynd8: (TS22, RNA in situ) PMID:34321999
- Hes5: (TS22, RNA in situ) PMID:20436479; (TS20, RNA in situ) PMID:20436479; 1 more
- Npas1: (TS26, immunohistochemistry) PMID:15635607
- Lrp11: (TS22, RNA in situ) PMID:34321999
- Ntrk3: (TS22, RNA in situ) PMID:34321999; (TS22, RNA in situ) PMID:20436479; 4 more
- Gnao1: (TS20, RNA in situ) PMID:20436479; (TS22, RNA in situ) PMID:20436479; 1 more
- Clmp: (TS22, RNA in situ) PMID:34321999
- Igfbpl1: (TS24, RNA in situ) PMID:17175204; (TS22, RNA in situ) PMID:17175204; 2 more
- Mapk9: (TS24, western) PMID:12223406; (TS24, immunohistochemistry) PMID:12223406
- Cnot9: (TS22, knock-in reporter) PMID:21741365
- Bmper: (TS20, RNA in situ) PMID:20436479; (TS22, RNA in situ) PMID:20436479; 1 more
- Frmd7: (TS23, immunohistochemistry) PMID:19892780; (TS21, immunohistochemistry) PMID:19892780
- Otx1: (TS23, RNA in situ) PMID:11493521; (TS26, RNA in situ) PMID:11493521
- Flrt2: (TS25, RNA in situ) PMID:21673655; (TS22, RNA in situ) PMID:34321999; 1 more
- Golga7b: (TS22, RNA in situ) PMID:34321999
- Dclk1 (doublecortin-like kinase 1): (TS22, immunohistochemistry) PMID:11124993; (TS25, immunohistochemistry) PMID:11124993; 5 more
- Insm1: (TS22, RNA in situ) PMID:21862448; (TS22, RNA in situ) PMID:20436479; 4 more
- Crmp1: (TS22, RNA in situ) PMID:34321999; (TS23, RNA in situ) PMID:16919471
- Celsr2: (TS22, RNA in situ) PMID:34321999
- Pcna: (TS24, western) PMID:16420439; (TS23, immunohistochemistry) PMID:27596508; 2 more
- Onecut3: (TS22, RNA in situ) PMID:34321999
- Necab3: (TS22, RNA in situ) PMID:34321999
- Rnf152: (TS20, RNA in situ) PMID:20436479; (TS24, RNA in situ) PMID:20436479; 1 more
- Dab1 (disabled 1): (TS21, RNA in situ) PMID:10380922; (TS22, RNA in situ) PMID:28968791; 5 more
- Gpi1: (TS22, RNA in situ) PMID:34321999
- Lratd1: (TS22, RNA in situ) PMID:34321999
- Gnb2: (TS22, immunohistochemistry) PMID:28334111; (TS23, immunohistochemistry) PMID:28334111; 2 more
- Sst: (TS23, RNA in situ) PMID:17953485
- Sfpq: (TS22, RNA in situ) PMID:34321999
- Zswim6: (TS20, RNA in situ) PMID:20436479; (TS24, RNA in situ) PMID:20436479; 1 more
- Nrep: (TS22, RT-PCR) PMID:21873192
- Mcf2l: (TS22, RNA in situ) PMID:12799088
- Nkx2-1: (TS20, RNA in situ) PMID:20436479; (TS22, RNA in situ) PMID:20436479; 1 more
- Ier3ip1: (TS22, RNA in situ) PMID:34321999
- Ywhag (tyrosine 3-monooxygenase/tryptophan 5-monooxygenase activation protein, gamma polypeptide): (TS22, RNA in situ) PMID:34321999
- Polr1d: (TS22, RNA in situ) PMID:34321999
- Gclc: (TS24, RNA in situ) PMID:11933164
- Prkn: (TS24, immunohistochemistry) PMID:11675120
- Gsc: (TS24, RNA in situ) PMID:20436479; (TS20, RNA in situ) PMID:20436479; 1 more
- Plcb1: (TS22, RNA in situ) PMID:34321999
- Polb: (TS22, RNA in situ) PMID:34321999
- Lrig2: (TS24, immunohistochemistry) PMID:26651291
- Sipa1l1: (TS22, RNA in situ) PMID:20436479; (TS24, RNA in situ) PMID:20436479; 1 more
- Elp3: (TS22, immunohistochemistry) PMID:19185337
- Ccm2: (TS22, RNA in situ) PMID:16455310
- Kdm6b: (TS22, RNA in situ) PMID:30186101; (TS22, RNA in situ) PMID:34321999
- Ufd1 (ubiquitin recognition factor in ER-associated degradation 1): (TS24, immunohistochemistry) PMID:14614146
- Jph4 (junctophilin 4): (TS22, RNA in situ) PMID:34321999
- Fgfr2: (TS21, RNA in situ) PMID:22987770; (TS23, RNA in situ) PMID:22987770
- Isy1 (spliceosome associated protein): (TS22, RNA in situ) PMID:34321999
- Wdr83: (TS23, immunohistochemistry) PMID:41381792
- Foxp2: (TS24, RNA in situ) PMID:11358962
- Med1: (TS26, RNA in situ) PMID:12270043; (TS25, RNA in situ) PMID:12270043; 1 more
- Jund: (TS22, RNA in situ) PMID:34321999
- Zfhx2os: (TS21, RNA in situ) PMID:16257534
- Snap25: (TS22, RNA in situ) PMID:34321999
- Egfr: (TS24, immunohistochemistry) PMID:11684657
- Pef1: (TS22, RNA in situ) PMID:34321999
- Parm1 (prostate androgen-regulated mucin-like protein 1): (TS24, RNA in situ) PMID:20436479; (TS20, RNA in situ) PMID:20436479; 1 more
- Nrg1: (TS22, RNA in situ) PMID:20436479; (TS22, RNA in situ) PMID:34321999; 2 more
- Celf3: (TS22, RNA in situ) PMID:34321999
- Nova1: (TS22, RNA in situ) PMID:20436479; (TS24, RNA in situ) PMID:20436479; 1 more
- Cdh19: (TS24, RNA in situ) PMID:22102170
- Prc1: (TS26, RNA in situ) PMID:10727870
- Celf4: (TS22, RNA in situ) PMID:34321999
- Mdga1: (TS24, RNA in situ) PMID:16641224
- Cadm1: (TS26, immunohistochemistry) PMID:15862624; (TS24, immunohistochemistry) PMID:15862624
- Lhx8: (TS20, RNA in situ) PMID:20436479; (TS22, RNA in situ) PMID:20436479; 1 more
- Maml3 (mastermind like transcriptional coactivator 3): (TS22, RNA in situ) PMID:34321999
- Baz2a: (TS22, RNA in situ) PMID:30186101; (TS22, RNA in situ) PMID:34321999
- Cstf2: (TS22, RNA in situ) PMID:34321999
- Zcchc18: (TS22, RNA in situ) PMID:34321999
- Apc: (TS22, RNA in situ) PMID:34321999
- Enc1: (TS22, RNA in situ) PMID:34321999
- Fcho1: (TS22, RNA in situ) PMID:34321999
- Cdk5: (TS25, immunohistochemistry) PMID:31076103
- Add2 (adducin 2): (TS22, RNA in situ) PMID:34321999
- Ntng2: (TS20, RNA in situ) PMID:20436479; (TS24, RNA in situ) PMID:20436479; 2 more
- Lmo4: (TS22, RNA in situ) PMID:10512198; (TS22, RNA in situ) PMID:34321999
- Frmd5 (FERM domain containing 5): (TS22, RNA in situ) PMID:34321999
- Nes: (TS20, immunohistochemistry) PMID:34678304; (TS23, RNA in situ) PMID:7720210; 4 more
- Dpysl2: (TS24, immunohistochemistry) PMID:9555025
- Kcnk10: (TS27, RNA in situ) PMID:23236211; (TS23, RNA in situ) PMID:23236211; 1 more
- Stxbp1: (TS27, immunohistochemistry) PMID:29191246; (TS25, immunohistochemistry) PMID:29191246
- Pomc: (TS22, RNA in situ) PMID:20436479; (TS24, RNA in situ) PMID:20436479; 1 more
- Lrpap1: (TS22, RNA in situ) PMID:34321999
- Ikbkb (inhibitor of kappaB kinase beta): (TS22, RNA in situ) PMID:34321999
- Itga3: (TS24, immunohistochemistry) PMID:10069334
- Slc17a7: (TS22, RNA in situ) PMID:34321999
- F2r: (TS22, RNA in situ) PMID:20436479; (TS22, RNA in situ) PMID:34321999; 2 more
- Ptprk: (TS24, RNA in situ) PMID:21862448; (TS22, RNA in situ) PMID:9510027; 1 more
- Adamts2: (TS22, RNA in situ) PMID:20436479; (TS24, RNA in situ) PMID:20436479; 1 more
